epidermal growth factor catabolic process
Macaca mulatta, Gene Ontology annotations

The chemical reactions and pathways resulting in the breakdown of epidermal growth factor (EGF), following internalization of the receptor-bound ligand into the signal-receiving cell. Full breakdown of epidermal growth factor results in a ligand that is unable to bind and activate its receptor.

Identifier: GO:0007174
Synonyms: EGF breakdown; EGF catabolism; epidermal growth factor breakdown; epidermal growth factor catabolism
Parent terms: is a protein catabolic process; is a negative regulation of epidermal growth factor receptor signaling pathway
Aspect: biological process
Evidence codes: IEA electronic annotation

Genes annotated directly (1):
- RAB7A (RAB7A, member RAS oncogene family): involved in, IEA
